GOBP_SELF_PROTEOLYSIS
Mus musculus, MSigDB 2026.2.Mm, GO biological process

self proteolysis

Exact source: GO:0097264

Members (11):
- Capn7 (calpain 7)
- Tmprss11c (transmembrane protease, serine 11c)
- Capn8 (calpain 8)
- Nlrp1a (NLR family, pyrin domain containing 1A)
- Nlrp1b (NLR family, pyrin domain containing 1B)
- Casp12 (caspase 12)
- Adgrv1 (adhesion G protein-coupled receptor V1)
- Capn3 (calpain 3)
- Tmprss6 (transmembrane serine protease 6)
- Capn1 (calpain 1)
- Casp8 (caspase 8)
